Relations of Homo sapiens ARHGAP26 in MSigDB transcription factor motif sets, through Pathway Commons

ARHGAP26 has its expression controlled by AR; GATA1; HNF1A; MEF2A; PAX4; PAX6; PITX2; PPARA; SP1; TCF3; TFCP2; VSX1; ZEB1.